Set: 17571080-SuppTable2c
Species: Homo sapiens
Database: Harmonizome dataset GeneSigDB Published Gene Signatures
Study: PMID:17571080
Link: http://genesigdb.org/genesigdb/signaturedetail.jsp?signatureId=17571080-SuppTable2c
Set type: PubMedID
Association: gene-PubMedID associations by PubMedID of publication reporting gene signature
Measurement: association by data aggregation

Genes (73):
CASP1, SKAP1, WRN, CTTN, ITGAX, PPP2CA, GAPDH, GJA4, ESR1, GAS2, PTP4A2, VIP, LCN2, ITGA6, PDGFRL, CCND3, TIAM1, VCAM1, SNRPA1, IRF4, ADGRE5, ACKR3, ACTB, SF1, RHOA,
FAP, THBS1, XIAP, PRKCD, EGF, THBS4, FGFR1, EPHA1, JUN, RAD51D, PTPRB, PSEN2, POSTN, KRT13, CSNK2A2, MET, WT1, IRF2, PLEK, PCDH1, LYN, EML1, ETV6, EMP1, JAG1,
BCL2, PIM1, ADK, WNT5A, NME2, ERBB4, MAPK10, COX6A1, NFKBIA, VIM, SDC2, HCK, TIMP3, IGFBP1, PLAU, NOS2, IFIT1, E2F5, MSX1, MMP9, JUND, JAK1, PBX3
